T-cell surface glycoprotein CD4 (CD4)
Therapeutic Target Database, successful target

Gene: CD4
Synonyms: T-cell surface antigen T4/Leu-3
Class: Immunoglobulin
Function: In T-cells, functions primarily as a coreceptor for MHC class II molecule:peptide complex. The antigens presented by class II peptides are derived from extracellular proteins while class I peptides are derived from cytosolic proteins. Interacts simultaneously with the T-cell receptor (TCR) and the MHC class II presented by antigen presenting cells (APCs). In turn, recruits the Src kinase LCK to the vicinity of the TCR-CD3 complex. LCK then initiates different intracellular signaling pathways by phosphorylating various substrates ultimately leading to lymphokine production, motility, adhesion and activation of T-helper cells. In other cells such as macrophages or NK cells, plays a role in differentiation/activation, cytokine expression and cell migration in a TCR/LCK-independent pathway. Participates in the development of T-helper cells in the thymus and triggers the differentiation of monocytes into functional mature macrophages. Integral membrane glycoprotein that plays an essential role in the immune response and serves multiple functions in responses against both external and internal offenses.

Drugs by highest clinical status
Approved: Ibalizumab  (modulator)
Phase 3: TNX-355 (binder); Zanolimumab; Magrolimab
Phase 2: BT-061; Fluoropeptide vaccine
Phase 1: TMB-365; CD4CAR; VRC07-523LS; LIPO-4; Combinectin
Discontinued in Phase 2: IDEC-151
Investigative: CEL-1000
